Set: PMC10420029__F12
Species: Homo sapiens
Database: Harmonizome dataset PFOCR Pathway Figure Associations 2024
Description: mTOR signaling pathway of P (Pathway Figure Optical Character Recognition, )
Study: PMC10420029
Link: https://pfocr.wikipathways.org/figures/PMC10420029__F12.html
Set type: pathway
Association: protein-pathway associations extracted from figures in published literature
Measurement: association by literature curation

Genes (13):
- SLC3A2 (solute carrier family 3 member 2)
- RICTOR (RPTOR independent companion of MTOR complex 2)
- FLCN (folliculin)
- SESN2 (sestrin 2)
- GSK3B (glycogen synthase kinase 3 beta)
- RHO (rhodopsin)
- EIF4E (eukaryotic translation initiation factor 4E)
- PTEN (phosphatase and tensin homolog)
- RHEB (Ras homolog, mTORC1 binding)
- SGK1 (serum/glucocorticoid regulated kinase 1)
- DEPTOR (DEP domain containing MTOR interacting protein)
- MTOR (mechanistic target of rapamycin kinase)
- RNF152 (ring finger protein 152)
